Organism: Gallus gallus
Source: Gene Ontology annotations
Aspect: biological process
Evidence codes: IEA electronic annotation

Genes annotated directly (1):
- ATP1A1 (ATPase Na+/K+ transporting subunit alpha 1): involved in, IEA

GO term: response to glycoside
Any process that results in a change in state or activity of a cell or an organism (in terms of movement, secretion, enzyme production, gene expression, etc.) as a result of a glycoside stimulus.
Identifier: GO:1903416
Parent terms: is a response to oxygen-containing compound
